Disease: Marfan syndrome type 1
Species: Homo sapiens
Database: Orphanet rare diseases and associated genes
Identifier: ORPHA:284963
Parent terms: is a Marfan syndrome

Associated genes (1):
- FBN1 (fibrillin 1): disease-causing germline mutation(s)
